Gene set: PMC4548914-12866 2015 508 MOESM2 ESM.xlsx-HMO Vs LAC HMO up-ID
Species: Homo sapiens
Database: Enrichr library Rummagene signatures
Study: PMC4548914
Set type: gene sets mined from supplementary tables of open-access papers
Resource: https://rummagene.com/

Labelled up (170):
CNOT3 RFX1 TP73 NACC1 SIX2 ATP6V0C RIN1 ATN1 NCOR2 ZNF467 VAX2 AKT1S1 ZNF628 CDT1 BGN ZNF414 IGF2 PITX1 RAB11B SNAI3 CIC H2BC5 DNAJB13 DOK3 ZNF653
SCRIB EDDM3A OTX1 B9D2 ZC3H4 ACRBP KIF26A PCSK4 LGALS4 PAK4 NEURL2 PRAF2 NRGN CAMSAP3 TMEM217 LTBP4 PGLYRP1 PDE4A MED26 NDOR1 PANX2 TFAP4 MRTFA TMEM200C NALF2
NKG7 GARIN1A MUC3A LMX1B HOXA9 HGH1 ZFP64 MUC1 HHEX CASKIN1 GGN SSC5D MBD6 AHDC1 PLA2G2A ZNF205 MYH3 C1QTNF4 MUC20 LRCH4 UNC119 DYRK1B RPUSD1 NPR1 S1PR3
EPN3 DMPK BICRA SF3A2 RNF208 FZD2 SPHK2 EDDM3B FBRSL1 MNT ARMC5 LTBP3 CCDC97 RTN4RL2 TESK1 REXO1 CEP170B ZFPM1 FOXA1 TNK2 ZNF703 CHGA ZNF579 MAPK15 MROH6
DLX5 FABP4 ANKRD13B SCAF1 MUC3B ZDHHC8 ARHGAP33 MAP1S ZBTB45 WFIKKN1 ZNF668 WIZ CPLX1 EPN1 PRR12 LAT KCNK15 RAVER1 AMH EMILIN1 CYP1B1 SETD1A HCN2 BEAN1 ZC3H3
GPR68 KCNC3 CEL MOSPD3 NPFF FIZ1 AGER NCOA5 FOXP4 CHERP TMEM86B ZNF865 NLGN3 ASPNAT ZNF777 LRFN1 SP5 TBX2 AJM1 SUV39H1 PRR36 HOGA1 SOX12 PRR22 PRR19
CELF3 RIPOR1 RASIP1 CLIP3 KLHL31 DCLK3 LRP3 INSM1 SORBS3 MAFB XRCC3 ATF5 MON1A ZNF219 ZNF296 FOXA2 CAPN15 RBBP8NL DOLK TMEM217B
